Organism: Homo sapiens
Source: Harmonizome dataset GO Biological Process Annotations 2023
Set type: biological process
Association: gene-biological process associations from curated gene annotations
Measurement: association by literature curation

Genes (15):
BABAM2 BARD1 BMI1 BRCA1 BRCA2 DEPDC1B PCGF1 PCGF2 PCGF3 PCGF5 PCGF6 RAD51 RING1 RNF2 TRIM37

Set: histone H2A monoubiquitination
The modification of histone H2A by addition of a single ubiquitin group. (Gene Ontology, GO_0035518)
Link: http://amigo.geneontology.org/amigo/term/GO_0035518
